microRNA set: heparin binding (GO:0008201)
Species: Mus musculus
Database: miEAA, GO Annotations indirect mature

microRNAs (172):
mmu-miR-3473c, mmu-miR-490-5p, mmu-miR-93-5p, mmu-miR-708-5p, mmu-miR-5126, mmu-miR-1896, mmu-miR-339-5p, mmu-miR-5127, mmu-miR-223-3p, mmu-miR-467f, mmu-miR-34b-5p, mmu-miR-105, mmu-miR-292a-5p, mmu-miR-9-5p, mmu-miR-216b-5p, mmu-miR-669c-3p, mmu-miR-467g, mmu-miR-804, mmu-miR-1964-5p, mmu-miR-669f-5p, mmu-miR-5125, mmu-miR-21a-5p, mmu-miR-466n-5p, mmu-miR-106a-5p, mmu-miR-301b-3p,
mmu-miR-302b-3p, mmu-miR-3069-3p, mmu-miR-1903, mmu-miR-139-3p, mmu-miR-467b-5p, mmu-miR-495-3p, mmu-miR-344e-3p, mmu-miR-669g, mmu-miR-3063-3p, mmu-miR-3473d, mmu-miR-374c-5p, mmu-miR-30e-5p, mmu-miR-143-3p, mmu-miR-370-3p, mmu-miR-3473a, mmu-miR-185-5p, mmu-miR-882, mmu-miR-99b-5p, mmu-miR-1971, mmu-miR-377-3p, mmu-miR-337-3p, mmu-miR-29a-3p, mmu-miR-297a-5p, mmu-miR-216a-5p, mmu-miR-150-5p,
mmu-miR-302d-3p, mmu-miR-186-5p, mmu-miR-410-3p, mmu-miR-295-3p, mmu-miR-196b-5p, mmu-miR-329-3p, mmu-miR-199a-5p, mmu-miR-302a-3p, mmu-miR-5099, mmu-miR-3110-5p, mmu-miR-712-5p, mmu-miR-212-3p, mmu-miR-692, mmu-miR-421-3p, mmu-miR-499-5p, mmu-miR-669b-5p, mmu-miR-122-5p, mmu-miR-335-3p, mmu-miR-466k, mmu-miR-493-3p, mmu-miR-669l-5p, mmu-miR-10a-5p, mmu-miR-33-5p, mmu-miR-758-3p, mmu-miR-466e-3p,
mmu-miR-291a-3p, mmu-miR-7b-5p, mmu-miR-7a-5p, mmu-miR-1843b-3p, mmu-miR-466l-5p, mmu-miR-374b-5p, mmu-miR-155-5p, mmu-miR-362-3p, mmu-miR-690, mmu-miR-1981-5p, mmu-miR-1943-5p, mmu-miR-1955-3p, mmu-miR-532-3p, mmu-miR-466f, mmu-miR-1938, mmu-miR-297b-3p, mmu-let-7e-5p, mmu-miR-669o-5p, mmu-miR-590-3p, mmu-miR-466d-3p, mmu-miR-378a-3p, mmu-miR-695, mmu-miR-29b-3p, mmu-miR-1930-5p, mmu-miR-126a-3p,
mmu-miR-3470b, mmu-miR-343, mmu-miR-340-5p, mmu-miR-466f-3p, mmu-miR-16-5p, mmu-let-7b-5p, mmu-miR-142a-3p, mmu-miR-106b-5p, mmu-miR-19b-3p, mmu-miR-466f-5p, mmu-miR-17-5p, mmu-miR-20a-5p, mmu-miR-669m-5p, mmu-miR-17-3p, mmu-miR-3087-3p, mmu-miR-26a-5p, mmu-miR-3095-3p, mmu-miR-3065-5p, mmu-miR-100-5p, mmu-miR-669d-5p, mmu-miR-1192, mmu-miR-546, mmu-miR-466i-5p, mmu-miR-214-3p, mmu-miR-669p-5p,
mmu-miR-3473b, mmu-miR-207, mmu-miR-665-3p, mmu-miR-466m-5p, mmu-miR-5114, mmu-miR-1199-5p, mmu-miR-5098, mmu-miR-129-1-3p, mmu-miR-466q, mmu-miR-466i-3p, mmu-miR-466h-5p, mmu-miR-3076-5p, mmu-miR-294-3p, mmu-miR-20b-5p, mmu-miR-99a-5p, mmu-miR-124-3p, mmu-miR-181a-5p, mmu-miR-669c-5p, mmu-miR-381-3p, mmu-miR-1839-5p, mmu-miR-1894-5p, mmu-miR-466j, mmu-miR-362-5p, mmu-miR-706, mmu-miR-129-2-3p,
mmu-miR-146a-5p, mmu-miR-669a-5p, mmu-miR-674-5p, mmu-miR-541-5p, mmu-miR-466d-5p, mmu-miR-26a-1-3p, mmu-miR-15a-5p, mmu-miR-134-5p, mmu-miR-190a-5p, mmu-miR-28a-5p, mmu-miR-425-5p, mmu-miR-342-3p, mmu-miR-149-5p, mmu-miR-466a-3p, mmu-miR-31-5p, mmu-miR-10b-5p, mmu-miR-129-5p, mmu-miR-24-3p, mmu-miR-539-3p, mmu-miR-344d-3p, mmu-miR-290a-5p, mmu-miR-196a-5p
